negative regulation of icosanoid secretion
Rattus norvegicus, Gene Ontology annotations

Any process that stops, prevents, or reduces the frequency, rate or extent of the controlled release of an icosanoid from a cell.

Identifier: GO:0032304
Synonyms: down regulation of icosanoid secretion; down-regulation of icosanoid secretion; downregulation of icosanoid secretion; negative regulation of eicosanoid secretion
Parent terms: is a regulation of icosanoid secretion; is a negative regulation of secretion; is a negative regulation of fatty acid transport
Regulates: negatively regulates icosanoid secretion
Child terms with annotated genes: negative regulation of prostaglandin secretion (2); negative regulation of arachidonate secretion (2)
Aspect: biological process
Evidence codes: IMP mutant phenotype

Genes annotated directly (1):
- Agtr2 (angiotensin II receptor, type 2): involved in, IMP PMID:18799632

Further genes annotated to more specific terms (3):
Acsl4 Atp5pf Hrh2
